Phenotype: Renal corticomedullary cysts
Species: Homo sapiens
Database: Human Phenotype Ontology gene annotations
Description: The presence of multiple cysts at the border between the renal cortex and medulla.
Identifier: HP:0000108
Synonyms: Corticomedullary renal cysts
Parent terms: is a Renal cyst; is a Abnormal renal cortex morphology; is a Abnormal renal medulla morphology

Genes with this phenotype in their diseases (9):
- CRB2 (crumbs cell polarity complex component 2): ventriculomegaly-cystic kidney disease (OMIM:219730, 4/6)
- DCDC2 (doublecortin domain containing 2): Senior-Boichis syndrome (ORPHA:84081, frequent)
- MUC1 (mucin 1, cell surface associated): tubulointerstitial kidney disease, autosomal dominant, 2 (OMIM:174000)
- NPHP1 (nephrocystin 1): nephronophthisis 1 (OMIM:256100)
- NPHP3 (nephrocystin 3): nephronophthisis 3 (OMIM:604387)
- NPHP4 (nephrocystin 4): nephronophthisis 4 (OMIM:606966)
- TMEM67 (transmembrane protein 67): Senior-Boichis syndrome (ORPHA:84081, frequent); nephronophthisis 11 (OMIM:613550)
- UMOD (uromodulin): familial juvenile hyperuricemic nephropathy type 1 (OMIM:162000, 2/3)
- XPNPEP3 (X-prolyl aminopeptidase 3): nephronophthisis-like nephropathy 1 (OMIM:613159)
